BCR signaling (M54)
Homo sapiens, Blood transcription modules (Li and others, 2014)

Genes (12):
- BLNK (B cell linker)
- BTK (Bruton tyrosine kinase)
- INPP5D (inositol polyphosphate-5-phosphatase D)
- LYN (LYN proto-oncogene, Src family tyrosine kinase)
- PIK3CD (phosphatidylinositol-4,5-bisphosphate 3-kinase catalytic subunit delta)
- PIK3R3 (phosphoinositide-3-kinase regulatory subunit 3)
- PIK3R5 (phosphoinositide-3-kinase regulatory subunit 5)
- PLCG2 (phospholipase C gamma 2)
- PTPN6 (protein tyrosine phosphatase non-receptor type 6)
- RAC2 (Rac family small GTPase 2)
- SYK (spleen associated tyrosine kinase)
- VAV1 (vav guanine nucleotide exchange factor 1)
